# striated muscle cell differentiation (GO:0051146)

Organism: Caenorhabditis elegans
Source: WormEnrichr library GO Biological Process AutoRIF Predicted zscore
Set type: genes predicted for the term from their co-expression with genes already linked to it

Genes (200):
aat-3, acy-1, acy-3, aex-3, afd-1, agr-1, ajm-1, alg-1, apa-2, apl-1, asd-2, atgp-1, attf-4, B0198.3, bam-2, bug-1, C02B10.3, C05A9.2, C06B8.7, C11E4.6, C14A11.2, C29H12.6, C33D9.5, C35E7.4, cbp-1,
cdh-1, cdh-3, cdh-9, ceh-20, ceh-6, cfi-1, chd-7, che-12, che-3, chts-1, clc-6, clc-8, cpna-5, crb-1, ctbp-1, ctn-1, daf-19, daf-3, ddr-1, ddr-2, dep-1, dex-1, din-1, dip-2, dlg-1,
dsh-1, dys-1, ebax-1, efn-2, egl-19, egl-30, egl-44, eri-12, exc-5, exc-7, F10E7.9, F10G8.8, F11D5.1, F25F8.1, F26F12.3, F28E10.1, F32B5.7, F33G12.6, F42C5.9, F43B10.1, F46H5.4, F47G4.4, F52G3.1, F54C8.6, F54E4.3,
F57A8.1, fln-2, fmi-1, fmil-1, frm-3, frm-7, gid-2, gogo-1, grdn-1, hda-4, hif-1, hlb-1, hlh-30, hst-3.2, ikb-1, inx-1, jac-1, jmjd-3.1, jnk-1, jph-1, K02A6.3, K05F1.6, K09F5.6, klc-2, kpc-1,
lad-2, ldb-1, let-526, lin-17, lin-59, lrch-1, ltd-1, mab-20, madd-2, magi-1, max-1, mig-10, mig-15, mig-38, miz-1, myrf-2, nab-1, ncam-1, ncx-3, nhl-3, nhr-3, nlr-1, nrx-1, nsy-1, olrn-1,
osg-1, plc-1, plx-2, pry-1, ptp-1, ptp-3, ptrn-1, R03H10.2, rga-9, rig-1, rig-3, rpm-1, rrc-1, rsf-1, sax-3, scd-1, sdn-1, sem-4, set-19, shn-1, slo-1, sma-9, spc-1, spv-1, stn-1,
sup-12, sup-37, syd-1, syd-2, syd-9, syg-1, syg-2, T13H5.1, T14B1.1, T28D6.4, tag-278, ten-1, tln-1, tmc-2, toca-1, toe-4, tpa-1, ttx-1, ttyh-1, uig-1, unc-1, unc-10, unc-115, unc-14, unc-2,
unc-33, unc-36, unc-44, unc-5, unc-53, unc-6, unc-70, unc-73, unc-83, vab-15, vab-3, W03G11.4, W06H8.6, wdfy-3, wdr-62, Y39G10AR.11, Y43F8C.3, Y64G10A.7, Y97E10AR.1, zag-1, zfh-2, zfp-1, ZK265.7, ZK287.1, zoo-1
